Nephritis
Homo sapiens, DisGeNET, curated associations

UMLS: C0027697
Class: Disease or Syndrome

Associated genes (9):
- LGALS3 (galectin 3): score 0.33; CTD; 1 papers
- ALB (albumin): score 0.32; CTD; 6 papers
- LGALS9 (galectin 9): score 0.31; CTD; 1 papers
- FAS (Fas cell surface death receptor): score 0.30; CTD; 1 papers
- CCR5 (C-C motif chemokine receptor 5): score 0.30; CTD; 1 papers
- HLA-B (major histocompatibility complex, class I, B): score 0.30; CTD; 1 papers
- LEPR (leptin receptor): score 0.30; CTD; 1 papers
- LGALS1 (galectin 1): score 0.30; CTD; 1 papers
- PLAU (plasminogen activator, urokinase): score 0.30; CTD; 1 papers
